Hoxa9 (homeobox A9) (part 2 of 2)
Mus musculus, TFLink, small- and large-scale evidence

Targets, continued:
Mrpl54, Mrpl55, Mrpl58, Mrps10, Mrps11, Mrps12, Mrps14, Mrps15, Mrps16, Mrps17, Mrps18b, Mrps18c, Mrps2, Mrps21, Mrps22, Mrps25, Mrps27, Mrps28, Mrps30, Mrps31, Mrps33, Mrps34, Mrps35, Mrps7, Mrps9,
Mrrf, Mrtfa, Ms4a18, Ms4a19, Ms4a3, Ms4a6b, Ms4a7, Msantd2, Msgn1, Msh3, Msh4, Msh5, Msh6, Msl2, Msl3l2, Msmo1, Msrb1, Msrb2, Mst1, Msto1, Msx2, Mt1, Mta2, Mtch1, Mtcp1,
Mterf2, Mterf3, Mterf4, Mtf1, Mtf2, Mtfmt, Mtfp1, Mtfr1l, Mtfr2, Mtg1, Mtg2, Mthfd1, Mthfd1l, Mthfd2l, Mthfr, Mtif3, Mtln, Mtmr10, Mtmr12, Mtmr14, Mtmr4, Mtmr6, Mtmr7, Mtnd3, Mtnd4,
Mtnd4l, Mto1, Mtor, Mtpap, Mtr, Mtres1, Mtrex, Mtrf1l, Mtrr, Mttp, Mtus1, Mtx3, Muc1, Mus81, Mutyh, Mvb12a, Mvb12b, Mvd, Mvk, Mvp, Mx2, Mxd1, Mxd3, Mxd4, Myb,
Mybbp1a, Mybpc1, Mycbp, Mycbp2, Mydgf, Myef2, Myh10, Myh9, Myl4, Myl6, Myl6b, Mylip, Mylpf, Mynn, Myo10, Myo18a, Myo19, Myo1c, Myo1f, Myo1g, Myo3a, Myo6, Myo9a, Myo9b, Myocos,
Myorg, Mzf1, Mzt1, Mzt2, N4bp2l2, Naa10, Naa12, Naa15, Naa16, Naa20, Naa25, Naa35, Naa40, Naa60, Nabp1, Nabp2, Nacc2, Nadk, Nadk2, Nadsyn1, Naf1, Naga, Nagk, Nagpa, Naif1,
Naip2, Nanp, Nap1l1, Nap1l4, Napa, Napepld, Napg, Naprt, Napsa, Narf, Nasp, Nat10, Nat8f1, Natd1, Naxd, Nbas, Nbeal1, Nbeal2, Nbr1, Ncapd2, Ncapg, Ncapg2, Ncaph, Ncbp1, Ncbp2,
Ncbp2as2, Ncbp3, Nccrp1, Nceh1, Ncf2, Ncf4, Nck1, Nck2, Nckap1l, Ncln, Ncoa2, Ncoa4, Ncoa6, Ncoa7, Ncr1, Ndc80, Ndel1, Ndfip1, Ndor1, Ndrg1, Ndrg3, Ndufa1, Ndufa10, Ndufa11, Ndufa12,
Ndufa13, Ndufa2, Ndufa5, Ndufa6, Ndufa7, Ndufa8, Ndufa9, Ndufab1, Ndufaf3, Ndufaf5, Ndufaf6, Ndufaf7, Ndufaf8, Ndufb10, Ndufb2, Ndufb3, Ndufb5, Ndufb6, Ndufb7, Ndufb9, Ndufc1, Ndufs1, Ndufs2, Ndufs4, Ndufs5,
Ndufs6, Ndufs7, Ndufs8, Ndufv1, Ndufv2, Ndufv3, Nebl, Necap1, Necap2, Nectin2, Nedd8, Nedd9, Neil1, Neil3, Nek10, Nek2, Nek3, Nek4, Nek7, Nek8, Nek9, Nelfa, Nelfb, Nelfcd, Nelfe,
Nemf, Nemp1, Nemp2, Nes, Neu1, Neu3, Neurl2, Neurl3, Neurl4, Nf2, Nfat5, Nfatc2, Nfatc2ip, Nfatc3, Nfe2l1, Nfe2l2, Nfia, Nfic, Nfkb1, Nfkb2, Nfkbib, Nfkbid, Nfkbie, Nfkbil1, Nfkbiz,
Nfs1, Nfu1, Nfx1, Nfxl1, Nfya, Nfyb, Nfyc, Ngdn, Ngrn, Nherf1, Nhlrc1, Nhp2, Niban1, Niban2, Niban3, Nicn1, Nif3l1, Nin, Ninj2, Ninl, Nip7, Nipa2, Nipsnap1, Nipsnap2, Nisch,
Nit1, Nit2, Nkapd1, Nkapl, Nkiras1, Nkiras2, Nktr, Nlk, Nln, Nlrc5, Nlrp10, Nlrp12, Nlrp3, Nmbr, Nme1, Nme2, Nme3, Nme6, Nme7, Nme9, Nmnat1, Nmral1, Nmrk1, Nmt1, Nnt,
Noazfp, Noc2l, Noc3l, Noc4l, Nod1, Nol11, Nol12, Nol4l, Nol6, Nol8, Nolc1, Nomo1, Nono, Nop14, Nop16, Nop2, Nop53, Nop56, Nop58, Nopchap1, Nosip, Nostrin, Notch1, Npat, Npc1,
Npc2, Npdc1, Npff, Nphp1, Nphp3, Npm1, Nppb, Nprl2, Npy6r, Nr1d1, Nr1h3, Nr1h5, Nr2c1, Nr4a2, Nras, Nrbp1, Nrdc, Nrde2, Nrep, Nrg4, Nrp1, Nrros, Nrxn3, Nsa2, Nsd3,
Nsdhl, Nsfl1c, Nsmaf, Nsmce1, Nsmce4a, Nsmf, Nsrp1, Nsun2, Nsun3, Nsun4, Nsun5, Nsun6, Nt5c, Nt5c2, Nt5c3, Nt5dc3, Nt5m, Ntan1, Nthl1, Ntmt1, Ntn4, Ntng2, Nuak2, Nub1, Nubp2,
Nubpl, Nucb1, Nucb2, Nucks1, Nucleolin, Nudc, Nudcd2, Nudt1, Nudt12, Nudt13, Nudt16, Nudt17, Nudt18, Nudt21, Nudt22, Nudt3, Nudt5, Nudt6, Nudt8, Nudt9, Nuf2, Nufip1, Nufip2, Nuggc, Numb,
Nup107, Nup133, Nup153, Nup155, Nup188, Nup205, Nup214, Nup35, Nup37, Nup42, Nup43, Nup50, Nup54, Nup58, Nup85, Nup88, Nup93, Nus1, Nusap1, Nutf2, Nvl, Nwd1, Nxpe2, Nxpe3, Nxt1,
Nxt2, Oas3, Oasl1, Oat, Oaz1, Obi1, Ocel1, Ocln, Ocm, Odad1, Odad3, Odad4, Odf2, Odf2l, Odr4, Oga, Ogdh, Ogdhl, Ogfod1, Ogfod2, Ogfrl1, Ogg1, Ogt, Oip5, Oit3,
Ola1, Olr1, Oosp2, Opa1, Opa3, Opn3, Or10aa1, Or10ad1b, Or10c1, Or10g9b, Or1o4, Or2t47, Or4c10b, Or51r1, Or52n20, Or55b3, Or5aq1, Or9a7, Or9s27, Orai1, Orc1, Orc2, Orc4, Orc5, Orc6,
Orm1, Ormdl1, Ormdl2, Os9, Osbp, Osbpl11, Osbpl1a, Osbpl2, Osbpl3, Osbpl6, Osbpl7, Osbpl9, Oscp1, Oser1, Osgep, Osgepl1, Osm, Ostf1, Otop2, Otub1, Otub2, Otud4, Otud5, Otud6b, Otulin,
Otulinl, Ovca2, Oxa1l, Oxct1, Oxld1, Oxnad1, Oxsm, Oxsr1, P2rx3, P2rx4, P2ry10, P2ry13, P2ry14, P2ry6, P3h1, P4ha3, P4hb, P4htm, Pa2g4, Pabir1, Pabpc1, Pabpc4, Pabpn1, Pacrgl, Pacs1,
Pacsin2, Paf1, Pafah1b2, Pafah2, Pag1, Paics, Paip2, Paip2b, Pak1ip1, Pak4, Palb2, Pals1, Pam, Pam16, Pan3, Pank1, Pank3, Pank4, Panx1, Paox, Papln, Papolg, Papss1, Paqr5, Paqr7,
Pard3, Pard6b, Parg, Park7, Parl, Parn, Parp11, Parp14, Parp2, Parp3, Parp4, Parp6, Parp8, Parp9, Parpbp, Parvg, Patj, Patl1, Patz1, Pax4, Pax8, Paxbp1, Paxip1, Paxx, Pbk,
Pbld1, Pbld2, Pbrm1, Pbx2, Pbx3, Pbx4, Pcbp1, Pcbp2, Pcca, Pcdh1, Pcdh7, Pcdhgb5, Pced1b, Pcf11, Pcgf2, Pcgf3, Pcgf6, Pcif1, Pck2, Pclaf, Pcm1, Pcmt1, Pcmtd1, Pcmtd2, Pcna,
Pcnp, Pcnt, Pcnx2, Pcnx3, Pcnx4, Pcp4l1, Pcsk4, Pctp, Pcx, Pcyox1l, Pcyt1a, Pdap1, Pdcd10, Pdcd2, Pdcd4, Pdcd6, Pdcd6ip, Pdcd7, Pdcl, Pdcl3, Pde12, Pde4a, Pde4b, Pde4d, Pde4dip,
Pde6d, Pde8a, Pde9a, Pdha1, Pdhx, Pdia3, Pdia4, Pdk1, Pdlim1, Pdlim2, Pdlim7, Pds5a, Pds5b, Pdss1, Pdss2, Pdxdc1, Pdxp, Pdzd7, Pea15a, Peak1, Pebp1, Pecam1, Peds1, Pef1, Peli1,
Pelp1, Pemt, Per1, Per2, Pes1, Pet100, Pex1, Pex11a, Pex11g, Pex12, Pex13, Pex14, Pex16, Pex3, Pex5, Pex6, Pfas, Pfdn2, Pfdn5, Pfdn6, Pfkfb2, Pfkfb3, Pfkfb4, Pfn1, Pgap3,
Pgbd5, Pgf, Pgghg, Pgk1, Pglyrp1, Pglyrp2, Pgm1, Pgm2, Pgm2l1, Pgp, Pgrmc2, Pgs1, Phactr4, Phax, Phb1, Phb2, Phc2, Pheta2, Phf1, Phf12, Phf13, Phf14, Phf19, Phf20l1, Phf21a,
Phf21b, Phf23, Phf5a, Phf6, Phf7, Phf8, Phgdh, Phip, Phka2, Phkg2, Phldb3, Phlpp1, Phlpp2, Phospho2, Phpt1, Phrf1, Phtf1, Phtf2, Phxr2, Phykpl, Pi16, Pi4k2a, Pias1, Pias3, Pias4,
Picalm, Pierce2, Piezo1, Pif1, Pigb, Pigf, Pigg, Pigk, Pigl, Pigm, Pigp, Pigq, Pigs, Pigt, Pigu, Pigv, Pigw, Pigx, Pigyl, Pigz, Pih1d1, Pih1d2, Pik3c2a, Pik3c2g, Pik3c3,
Pik3ca, Pik3cd, Pik3cg, Pik3ip1, Pik3r1, Pik3r2, Pik3r3, Pik3r4, Pilrb2, Pim3, Pimreg, Pink1, Pinx1, Pip4k2a, Pip4k2b, Pip4p1, Pip5k1a, Pip5k1c, Pisd, Pithd1, Pitpna, Pitpnb, Pitpnc1, Pitpnm1, Pitpnm3,
Pitrm1, Pkd1, Pkd2l2, Pkhd1l1, Pkia, Pkib, Pkig, Pkm, Pkmyt1, Pkn1, Pkn2, Pkn3, Pknox1, Pkp3, Pla2g15, Pla2g3, Pla2g4a, Pla2g5, Pla2g6, Plaa, Plac8, Plagl2, Plcb2, Plcb3, Plcd3,
Plch1, Plch2, Plcl1, Plcxd2, Pld2, Pld3, Pld4, Plec, Plek, Plekha1, Plekha2, Plekha4, Plekha7, Plekhb2, Plekhf1, Plekhg2, Plekhg5, Plekhm1, Plekhm3, Plekho2, Plgrkt, Plin2, Plin3, Plk3, Plk4,
Plod3, Plpbp, Plpp1, Plpp6, Plpp7, Plppr2, Plscr1, Plvap, Plxnc1, Plxnd1, Pmaip1, Pml, Pmm1, Pmm2, Pmpca, Pmpcb, Pms1, Pms2, Pmvk, Pnisr, Pnkd, Pnkp, Pnn, Pnp, Pnpla7,
Pnpla8, Pnpt1, Pnrc1, Pnrc2, Poc1a, Poc5, Pofut2, Pogk, Poglut1, Poglut2, Pola1, Pold1, Pold3, Pold4, Poldip2, Poldip3, Pole, Pole3, Polg, Polh, Poli, Polm, Poln, Polq, Polr1b,
Polr1d, Polr1e, Polr1f, Polr1g, Polr1h, Polr1has, Polr2a, Polr2d, Polr2e, Polr2g, Polr2h, Polr2j, Polr2k, Polr2l, Polr2m, Polr3b, Polr3c, Polr3e, Polr3f, Polr3g, Polr3gl, Polr3h, Polr3k, Pomgnt1, Pomt1,
Pop1, Pop4, Pop5, Pop7, Por, Pot1b, Pou2f1, Pou6f1, Ppan, Ppard, Ppargc1b, Ppat, Ppcdc, Ppcs, Ppdpf, Ppfia1, Ppfia3, Ppia, Ppib, Ppie, Ppif, Ppih, Ppil1, Ppil2, Ppil3,
Ppil6, Ppm1a, Ppm1b, Ppm1d, Ppm1f, Ppm1h, Ppm1k, Ppm1l, Ppm1m, Ppme1, Ppp1ca, Ppp1cb, Ppp1r10, Ppp1r11, Ppp1r12a, Ppp1r12b, Ppp1r12c, Ppp1r13l, Ppp1r14b, Ppp1r15a, Ppp1r15b, Ppp1r16a, Ppp1r16b, Ppp1r1c, Ppp1r37,
Ppp1r3d, Ppp1r9a, Ppp1r9b, Ppp2r1a, Ppp2r1b, Ppp2r2d, Ppp2r3c, Ppp2r3d, Ppp2r5a, Ppp2r5b, Ppp2r5c, Ppp2r5d, Ppp2r5e, Ppp3ca, Ppp3r1, Ppp4c, Ppp4r1, Ppp4r3b, Ppp5c, Ppp6c, Pprc1, Ppt1, Ppt2, Pqbp1, Pradc1,
Praf2, Pramel12, Prc1, Prcc, Prcp, Prdm1, Prdm10, Prdm11, Prdm12, Prdm15, Prdm4, Prdm9, Prdx1, Prdx3, Prdx5, Prdx6, Preb, Prelid1, Prelid3b, Prg2, Prickle1, Primpol, Prkab1, Prkaca, Prkacb,
Prkag1, Prkag2, Prkar1a, Prkar2a, Prkcb, Prkcd, Prkce, Prkci, Prkcsh, Prkcz, Prkd2, Prkd3, Prkdc, Prkrip1, Prl6a1, Prmt3, Prmt5, Prmt7, Prmt9, Proca1, Prodh, Prorp, Prorsd1, Prpf18, Prpf19,
Prpf3, Prpf31, Prpf38a, Prpf38b, Prpf4, Prpf4b, Prpf6, Prpf8, Prps1, Prps1l3, Prpsap1, Prpsap2, Prr11, Prr13, Prr14, Prr14l, Prr5l, Prrc2a, Prrg2, Prrt1b, Prss27, Prss34, Prss36, Prss41, Prss52,
Prss57, Prune1, Prx, Psap, Psat1, Psd3, Psd4, Psen2, Psenen, Psip1, Pskh1, Psma1, Psma5, Psma6, Psmb1, Psmb10, Psmb2, Psmb3, Psmb4, Psmb5, Psmb6, Psmb7, Psmb8, Psmb9, Psmc1,
Psmc2, Psmc3, Psmc3ip, Psmc4, Psmc6, Psmd1, Psmd10, Psmd11, Psmd13, Psmd14, Psmd3, Psmd4, Psmd5, Psmd8, Psmd9, Psme1, Psme2, Psme3, Psme3ip1, Psme4, Psmf1, Psmg1, Psmg2, Pspc1, Psph,
Pstpip1, Ptafr, Ptbp1, Ptbp3, Ptcd2, Ptch1, Ptdss1, Ptdss2, Pten, Pter, Ptgdr2, Ptger4, Ptges, Ptges2, Ptges3l, Ptgr1, Ptgr3, Ptgs1, Ptma, Ptov1, Ptp4a1, Ptp4a2, Ptp4a3, Ptpa, Ptpn12,
Ptpn18, Ptpn2, Ptpn22, Ptpn4, Ptpn6, Ptpn7, Ptpra, Ptprc, Ptpre, Ptprj, Ptprs, Ptrh1, Ptrh2, Ptrhd1, Pttg1, Pttg1ip, Puf60, Pum1, Pum3, Pura, Purb, Pus1, Pus10, Pus3, Pus7l,
Pusl1, Pvr, Pwwp2a, Pwwp3a, Pxk, Pxmp4, Pxn, Pxylp1, Pycr1, Pycr2, Pygb, Pygl, Pygo2, Pym1, Pyroxd1, Pyroxd2, Qars1, Qdpr, Qpctl, Qrfp, Qrich1, Qrsl1, Qsox2, Qtgal, Qtrt1,
Qtrt2, R3hcc1, R3hcc1l, R3hdm1, Rab10, Rab11a, Rab11b, Rab11fip1, Rab11fip3, Rab13, Rab14, Rab18, Rab1a, Rab1b, Rab21, Rab23, Rab24, Rab27a, Rab28, Rab29, Rab2b, Rab30, Rab31, Rab37, Rab3a,
Rab3gap1, Rab3gap2, Rab40c, Rab4b, Rab5b, Rab5c, Rab5if, Rab6a, Rab7, Rab8a, Rabac1, Rabep2, Rabgap1, Rabgap1l, Rabgef1, Rabggtb, Rabl2, Rabl3, Rabl6, Rac1, Rac2, Racgap1, Rack1, Rad1, Rad21,
Rad23a, Rad23b, Rad51, Rad51ap1, Rad51b, Rad51d, Rad52, Rad54l, Rad54l2, Rad9a, Rad9b, Rae1, Raf1, Ralb, Ralbp1, Ralgapa1, Ralgapa2, Ralgapb, Ralgds, Ralgps1, Raly, Ramac, Ramp1, Ranbp1, Ranbp10,
Ranbp3, Rangap1, Rap1a, Rap1gap, Rap2a, Rapgef1, Rapgef3, Rapgef4, Rapgef6, Raph1, Rapsn, Rara, Rarg, Rasa1, Rasa3, Rasa4, Rasal1, Rasal2, Rasgrp2, Rassf1, Rassf2, Rassf3, Rassf4, Rassf5, Rassf7,
Raver1, Rb1cc1, Rbak, Rbbp5, Rbck1, Rbis, Rbks, Rbl1, Rbl2, Rbm10, Rbm12b2, Rbm14, Rbm15, Rbm15b, Rbm17, Rbm22, Rbm25, Rbm26, Rbm27, Rbm3, Rbm33, Rbm39, Rbm4, Rbm41, Rbm42,
Rbm43, Rbm45, Rbm48, Rbm4b, Rbm5, Rbm6, Rbm7, Rbm8a, Rbmx, Rbmxl1, Rbp2, Rbp7, Rbpj, Rbpms, Rbsn, Rcan1, Rcbtb2, Rcc1, Rcc2, Rccd1, Rce1, Rchy1, Rcl1, Rcn1, Rcor3,
Rcsd1, Rdh11, Rdh13, Rdh14, Rdh5, Rec114, Recql4, Recql5, Reep3, Reep6, Rela, Relb, Relch, Rell2, Relt, Repin1, Reps1, Rer1, Rere, Resf1, Retn, Retreg2, Retreg3, Retsat, Rexo1,
Rexo2, Rexo4, Rexo5, Rfc1, Rfc2, Rfc3, Rfc4, Rffl, Rftn1, Rfwd3, Rfx1, Rfx2, Rfx3, Rfx5, Rfxank, Rgl2, Rgp1, Rgs10, Rgs14, Rgs18, Rgs19, Rgs8, Rgs9, Rgsl1, Rhbdd1,
Rhbdd3, Rhbdl2, Rhd, Rheb, Rhebl1, Rhoa, Rhob, Rhobtb1, Rhobtb2, Rhof, Rhoh, Rhoj, Rhoq, Rhot1, Ribc1, Ric1, Ric8a, Ric8b, Rida, Rin3, Rinl, Rint1, Riok2, Riok3, Riox1,
Riox2, Ripk1, Ripk3, Ripor2, Rita1, Rlf, Rlim, Rmdn3, Rmi1, Rmnd1, Rmnd5a, Rmnd5b, Rnase4, Rnaseh1, Rnaseh2a, Rnaseh2c, Rnasek, Rnasel, Rnd2, Rnf10, Rnf11, Rnf111, Rnf114, Rnf115, Rnf123,
Rnf126, Rnf13, Rnf14, Rnf145, Rnf146, Rnf149, Rnf167, Rnf17, Rnf170, Rnf181, Rnf185, Rnf187, Rnf19b, Rnf20, Rnf213, Rnf214, Rnf216, Rnf220, Rnf224, Rnf25, Rnf26, Rnf31, Rnf34, Rnf38, Rnf4,
Rnf40, Rnf41, Rnf43, Rnf44, Rnf5, Rnf6, Rnf7, Rnf7l, Rnf8, Rnft2, Rnh1, Rnpc3, Rnpep, Rnps1, Ro60, Robo3, Rock2, Rogdi, Romo1, Ropn1l, Ror2, Rora, Rp9, Rpa1, Rpa3,
Rpain, Rpap2, Rpf1, Rpf2, Rpgrip1l, Rpia, Rpl10, Rpl10a, Rpl11, Rpl13, Rpl13a, Rpl14, Rpl15, Rpl18, Rpl18a, Rpl19, Rpl21, Rpl22, Rpl22l1, Rpl23, Rpl23a, Rpl26, Rpl27, Rpl27a, Rpl3,
Rpl31, Rpl32, Rpl35, Rpl36, Rpl36a, Rpl37, Rpl37a, Rpl4, Rpl41, Rpl5, Rpl6, Rpl7, Rpl7l1, Rpl8, Rpl9, Rplp0, Rplp1, Rplp2, Rpn1, Rpn2, Rpp14, Rpp21, Rpp30, Rprd1b, Rps10,
Rps11, Rps13, Rps15, Rps15a, Rps16, Rps17, Rps18, Rps19, Rps19bp1, Rps21, Rps24, Rps25, Rps26, Rps27, Rps28, Rps29, Rps3, Rps3a1, Rps5, Rps6, Rps6ka1, Rps6ka2, Rps6ka5, Rps6kb2, Rps6kc1,
Rps7, Rps9, Rpsa, Rptor, Rpusd1, Rpusd2, Rpusd3, Rraga, Rragc, Rras, Rrbp1, Rrh, Rrm1, Rrm2b, Rrn3, Rrp15, Rrp36, Rrp9, Rrs1, Rsad2, Rsbn1, Rsbn1l, Rsf1, Rsl1d1, Rsl24d1,
Rsph9, Rspry1, Rsrc1, Rsrc2, Rsrp1, Rsu1, Rtcb, Rtel1, Rtf2, Rtl8b, Rtn2, Rtn4, Rtn4ip1, Rtraf, Rttn, Rubcn, Rufy1, Rufy4, Rundc1, Runx3, Rusc1, Rusc2, Ruvbl1, Rwdd1, Rxrb,
Rxylt1, S100a2, S100a3, S100a5, S100a6, S100a8, S100pbp, Saal1, Sac3d1, Sack1d, Sacm1l, Sacs, Sae1, Safb, Safb2, Sag, Samd10, Samd8, Samd9l, Samhd1, Samm50, Samsn1, Sanbr, Sap30, Sap30bp,
Sap30l, Sapcd2, Sar1a, Saraf, Sardh, Sarm1, Sarnp, Sars2, Sart1, Sart3, Sash3, Sass6, Sat1, Satb1, Saxo2, Saxo6, Saysd1, Sbds, Sbf1, Sbk1, Sbno1, Sbno2, Sc5d, Scaf1, Scaf11,
Scaf8, Scai, Scamp3, Scamp4, Scamp5, Scap, Scd1, Scd4, Scfd1, Scfd2, Scg2, Scimp, Scly, Scmh1, Scml4, Scn1a, Scn2b, Scnm1, Sco1, Sco2, Scp2, Scpep1, Scpppq1, Scrib, Scrn2,
Scrn3, Scyl2, Sdad1, Sdc4, Sdccag8, Sde2, Sdf2, Sdf2l1, Sdf4, Sdhaf2, Sdhaf3, Sdhb, Sdhd, Sdr39u1, Sec11c, Sec13, Sec14l1, Sec14l2, Sec14l3, Sec16a, Sec16b, Sec22b, Sec23a, Sec23b, Sec23ip,
Sec24a, Sec24c, Sec24d, Sec31a, Sec61a1, Sec61a2, Sec61b, Secisbp2, Sectm1b, Seh1l, Sel1l, Sel1l3, Selenbp1, Selenof, Selenoh, Selenoi, Selenok, Selenoo, Selenop, Selenos, Selplg, Sema3b, Sema3f, Sema4a, Sema4d,
Sema6b, Sema6c, Senp1, Senp2, Senp3, Senp5, Senp7, Senp8, Sephs2, Sepsecs, Septin1, Septin12, Septin2, Septin7, Septin9, Serac1, Serbp1, Serf2, Sergef, Serinc1, Serinc4, Serinc5, Serp1, Serpina3b, Serpina3f,
Serpina3g, Serpinb12, Serpinb3a, Serpinb9, Serpine2, Serpinf1, Serpini1, Sertad1, Sertad2, Sertad3, Sesn1, Sesn2, Sesn3, Sestd1, Set, Setd1a, Setd1b, Setd3, Setd5, Setd7, Setmar, Setx, Sez6, Sez6l2, Sf1,
Sf3a2, Sf3a3, Sf3b1, Sf3b2, Sf3b4, Sf3b6, Sfmbt1, Sfmbt2, Sfn, Sfpq, Sfr1, Sfswap, Sft2d1, Sft2d2, Sftpb, Sfxn1, Sfxn2, Sfxn3, Sfxn4, Sfxn5, Sgf29, Sgip1, Sgk1, Sgk3, Sgms1,
Sgo1, Sgo2, Sgpl1, Sgpp1, Sgsm1, Sgtb, Sh2b1, Sh2b2, Sh2b3, Sh2d3c, Sh2d6, Sh3bgr, Sh3bgrl, Sh3bgrl3, Sh3bp1, Sh3bp2, Sh3bp5, Sh3bp5l, Sh3gl1, Sh3kbp1, Sh3tc1, Shank1, Sharpin, Shb, Shc1,
Shc4, Shf, Shisa2, Shisa3, Shisa5, Shkbp1, Shld1, Shmt2, Shoc2, Shprh, Shq1, Siae, Siah1b, Sidt1, Sidt2, Siglec1, Siglec5, Siglece, Siglecg, Sike1, Sil1, Sin3a, Sipa1l3, Sir2l1, Siral2,
Sirpa, Sirt2, Sirt3, Sirt4, Sirt6, Sit1, Siva1, Six5, Ska1, Ska2, Ska3, Skap2, Ski, Skic2, Skic3, Skp2, Sla, Slain1, Slain2, Slamf9, Slbp, Slc10a3, Slc11a1, Slc11a2, Slc12a6,
Slc13a2, Slc14a1, Slc15a3, Slc16a1, Slc16a11, Slc16a13, Slc16a14, Slc16a3, Slc16a6, Slc17a5, Slc17a9, Slc18a1, Slc19a1, Slc19a2, Slc1a5, Slc20a1, Slc22a15, Slc22a21, Slc22a4, Slc22a5, Slc23a2, Slc25a1, Slc25a11, Slc25a14, Slc25a17,
Slc25a19, Slc25a20, Slc25a23, Slc25a25, Slc25a26, Slc25a28, Slc25a29, Slc25a32, Slc25a36, Slc25a38, Slc25a39, Slc25a4, Slc25a42, Slc25a44, Slc25a45, Slc25a51, Slc25a53, Slc26a11, Slc26a6, Slc27a2, Slc27a4, Slc28a2, Slc28a2b, Slc29a1, Slc29a2,
Slc2a4, Slc2a5, Slc2a6, Slc2a8, Slc2a9, Slc30a5, Slc31a2, Slc33a1, Slc35a1, Slc35a4, Slc35a5, Slc35b3, Slc35b4, Slc35c1, Slc35d1, Slc35d2, Slc35e1, Slc35e2, Slc35e3, Slc35f5, Slc35h1, Slc36a3, Slc36a4, Slc37a1, Slc37a2,
Slc38a10, Slc38a6, Slc38a7, Slc38a8, Slc38a9, Slc39a10, Slc39a11, Slc39a13, Slc39a2, Slc39a3, Slc39a4, Slc39a7, Slc39a8, Slc39a9, Slc3a2, Slc40a1, Slc41a3, Slc43a1, Slc43a2, Slc44a1, Slc44a4, Slc45a4, Slc46a3, Slc4a1ap, Slc4a2,
Slc52a2, Slc52a3, Slc5a6, Slc60a1, Slc61a1, Slc66a3, Slc67a2, Slc68a1, Slc68a2, Slc6a7, Slc71a2, Slc72a1, Slc75a1, Slc7a1, Slc7a5, Slc7a6os, Slc7a7, Slc7a8, Slc9a5, Slc9a8, Slc9a9, Slc9d1, Slco1a6, Slco3a1, Slco4a1,
Slf2, Slfn3, Slfn5, Slirp, Slit2, Slpi, Sltm, Slu7, Slx1b, Slx4, Slx4ip, Slx9, Smad3, Smad4, Smagp, Smarcal1, Smarcd1, Smarcd2, Smc1a, Smc2, Smc3, Smc4, Smdt1, Smg1, Smg5,
Smg6, Smg7, Smg9, Smim10l1, Smim12, Smim14, Smim17, Smim19, Smim20, Smim22, Smim26, Smim30, Smim7, Smim8, Smn1, Smndc1, Smpd1, Smpd2, Smpd3, Smpd5, Smtn, Smyd2, Smyd4, Snai1, Snai3,
Snap23, Snapc1, Snapc2, Snapc3, Snapc4, Snapin, Snd1, Sned1, Snf8, Snhg16, Snn, Snrnp200, Snrnp35, Snrnp48, Snrnp70, Snrpa, Snrpa1, Snrpb, Snrpb2, Snrpc, Snrpd1, Snrpd2, Snrpe, Snrpg, Sntb2,
Sntg1, Snu13, Snupn, Snw1, Snx1, Snx11, Snx12, Snx13, Snx14, Snx15, Snx16, Snx17, Snx19, Snx20, Snx22, Snx24, Snx25, Snx27, Snx29, Snx3, Snx30, Snx32, Snx4, Snx5, Snx6,
Snx8, Soat1, Soat2, Socs1, Socs2, Socs3, Socs4, Sohlh2, Sox4, Sox6, Sp1, Sp100, Sp2, Sp3, Sp4, Sp9, Spa17, Spaca6, Spag4, Spag9, Spast, Spata13, Spata17, Spata24, Spata6l,
Spc24, Spc25, Spcs1, Spcs2, Spdl1, Spdye4b, Specc1, Specc1l, Spef2, Spg11, Spg7, Sphk2, Spi1, Spice1, Spindoc, Spink10, Spint1, Spmap2, Spmip1, Spmip2, Spmip7, Spn, Spns2, Spns3, Spo11,
Spop, Spout1, Spp1, Sppl2a, Sppl3, Spred1, Spred2, Spred3, Spring1, Spryd4, Spryd7, Spsb1, Spsb2, Spsb3, Sptbn1, Sptbn4, Sptlc2, Sptssa, Spty2d1, Sqor, Sra1, Srcap, Srcin1, Srd5a1, Srebf1,
Srebf2, Srek1ip1, Srf, Srfbp1, Srgap2, Srgn, Sri, Srl, Srp19, Srp68, Srpk1, Srpk2, Srpra, Srprb, Srrm1, Srrm2, Srrm3, Srrt, Srsf1, Srsf11, Srsf2, Srsf3, Srsf4, Srsf5, Srsf6,
Srsf7, Srxn1, Ss18l2, Ssb, Ssbp1, Ssbp2, Ssbp3, Ssc4d, Ssh3, Ssmem1, Ssna1, Ssr2, Ssr3, Ssr4, Ssrp1, Ssu72, St13, St3gal2, St3gal6, St6galnac3, St6galnac4, St6galnac6, St7, St7l, St8sia4,
Stab1, Stag1, Stag2, Stam, Stambp, Stambpl1, Stap1, Stard10, Stard3, Stard3nl, Stard4, Stard5, Stard6, Stard9, Stat3, Stat5a, Stat6, Stau1, Steap3, Stfa1, Stfa3, Stil, Stim1, Stimate, Sting1,
Stip1, Stk10, Stk11, Stk11ip, Stk16, Stk25, Stk26, Stk32c, Stk36, Stk38l, Stk39, Stk40, Stkld1, Stoml1, Stoml2, Ston1, Ston2, Stpg2, Stra6, Strada, Stradb, Strbp, Strip1, Stt3a, Stt3b,
Stum, Stx16, Stx17, Stx18, Stx19, Stx5a, Stx7, Stx8, Stxbp3, Stxbp4, Styk1, Sub1, Sucla2, Suclg1, Suco, Sugct, Sugp2, Sugt1, Sulf2, Sult6b2, Sumf1, Sumf2, Sumo2, Sun1, Sun2,
Supt4a, Supt5, Supt6, Supt7l, Surf1, Surf2, Surf4, Susd1, Susd3, Susd5, Susd6, Suz12, Swi5, Swsap1, Swt1, Syce2, Syf2, Syk, Sympk, Syn3, Syne2, Synj1, Synj2, Synj2bp, Synrg,
Sypl1, Sypl2, Syt11, Syt2, Sytl1, Syvn1, Szt2, Tac1, Tac4, Tacc1, Tacc3, Tada2b, Tada3, Taf1, Taf10, Taf15, Taf1a, Taf1c, Taf1d, Taf3, Taf4b, Taf5, Taf5l, Taf6, Taf6l,
Taf7, Taf9, Tafa3, Tagap, Tal1, Tamalin, Tamm41, Tanc1, Tank, Taok1, Taok3, Tap1, Tap2, Tapbp, Tapbpl, Tapt1, Tarbp2, Tardbp, Tarm1, Tars1, Tars2, Tasl2, Tasor2, Tasp1, Tatdn2,
Tax1bp1, Tax1bp3, Taz, Tbc1d1, Tbc1d10b, Tbc1d10c, Tbc1d13, Tbc1d14, Tbc1d15, Tbc1d16, Tbc1d17, Tbc1d19, Tbc1d2, Tbc1d22a, Tbc1d22b, Tbc1d23, Tbc1d25, Tbc1d31, Tbc1d32, Tbc1d4, Tbc1d7, Tbc1d8b, Tbc1d9b, Tbcc, Tbccd1,
Tbcd, Tbce, Tbcel, Tbkbp1, Tbl2, Tbl3, Tbp, Tbpl1, Tbr1, Tbrg1, Tbrg4, Tbxas1, Tcaf2, Tcea1, Tcea2, Tcerg1, Tcf12, Tcf19, Tcf24, Tcf25, Tcf3, Tcf4, Tcf7, Tcf7l2, Tcirg1,
Tcof1, Tcp1, Tcp11l2, Tcta, Tctn3, Tdg, Tdp1, Tdrd3, Tdrkh, Tec, Tecpr1, Tecr, Tecta, Tedc1, Tedc2, Tef, Tefm, Tenm4, Tent2, Tent4a, Tent4b, Tent5b, Tent5c, Tent5d, Tep1,
Tepsin, Terf1, Terf2, Tesk1, Tesk2, Tesmin, Tespa1, Tex10, Tex2, Tex261, Tex36, Tex9, Tfam, Tfb2m, Tfcp2, Tfe3, Tfeb, Tfec, Tfg, Tfip11, Tfpi, Tfpt, Tfrc, Tg, Tgds,
Tgfbr2, Tgfbr3, Tgfbrap1, Tgif1, Tgif2, Tgm1, Tgoln1, Tgs1, Tha1, Thada, Thap1, Thap11, Thap2, Thbs1, Thbs4, Them4, Thg1l, Thnsl1, Thoc1, Thoc6, Thop1, Thrap3, Thtpa, Thumpd1, Thumpd3,
Thyn1, Tia1, Tial1, Tiam1, Ticam1, Ticrr, Tigar, Tigd3, Timcc, Timeless, Timm10, Timm10b, Timm13, Timm17a, Timm17b, Timm21, Timm22, Timm44, Timm50, Timm9, Timmdc1, Tinf2, Tipin, Tiprl, Tjp3,
Tkt, Tlcd1, Tlcd2, Tle1, Tle2, Tle3, Tle4, Tle6, Tlk1, Tlk2, Tln1, Tlnrd1, Tlr1, Tlr13, Tlr4, Tlr6, Tm2d2, Tm9sf4, Tma16, Tma7, Tmbim1, Tmbim4, Tmbim6, Tmc6, Tmc7,
Tmc8, Tmcc1, Tmco1, Tmco4, Tmco6, Tmed1, Tmed10, Tmed2, Tmed5, Tmed7, Tmem101, Tmem106b, Tmem106c, Tmem109, Tmem11, Tmem115, Tmem116, Tmem120a, Tmem126a, Tmem126b, Tmem127, Tmem129, Tmem131, Tmem131l, Tmem135,
Tmem138, Tmem140, Tmem144, Tmem147, Tmem14a, Tmem150b, Tmem151a, Tmem154, Tmem156, Tmem160, Tmem161a, Tmem163, Tmem167, Tmem170, Tmem170b, Tmem175, Tmem179b, Tmem183a, Tmem184c, Tmem186, Tmem19, Tmem191, Tmem192, Tmem203, Tmem205,
Tmem208, Tmem214, Tmem216, Tmem218, Tmem219, Tmem220, Tmem221, Tmem229b, Tmem230, Tmem231, Tmem234, Tmem237, Tmem242, Tmem245, Tmem248, Tmem258, Tmem259, Tmem260, Tmem263, Tmem278, Tmem33, Tmem38a, Tmem39a, Tmem39b, Tmem40,
Tmem41b, Tmem42, Tmem43, Tmem50a, Tmem50b, Tmem54, Tmem60, Tmem63a, Tmem65, Tmem67, Tmem68, Tmem69, Tmem70, Tmem79, Tmem86a, Tmem87a, Tmem87b, Tmem91, Tmem94, Tmem97, Tmigd3, Tmsb4x, Tmt1a, Tmtc3, Tmtc4,
Tmub1, Tmub2, Tmx2, Tmx4, Tnf, Tnfaip1, Tnfaip3, Tnfaip6, Tnfaip8l1, Tnfaip8l2, Tnfrsf10b, Tnfrsf12a, Tnfrsf13b, Tnfrsf13c, Tnfrsf1a, Tnfrsf21, Tnfrsf23, Tnfrsf9, Tnfsf10, Tnfsf12, Tnfsf13, Tnfsf14, Tnfsfm13, Tnik, Tnip1,
Tnip2, Tnip3, Tnk1, Tnk2, Tnks, Tnks2, Tnni2, Tnnt1, Tnpo2, Tnpo3, Tnrc18, Tnrc6b, Tnrc6c, Tns1, Tob1, Tob2, Toe1, Togaram1, Tollip, Tom1, Tom1l2, Tomm22, Tomm40, Tomm40l, Tomm5,
Tomm6, Tomm7, Top1, Top2a, Top2b, Topbp1, Topors, Tor1a, Tor1aip1, Tor1aip2, Tor1b, Tor2a, Tox4, Tpcn1, Tpcn2, Tpd52l2, Tpgs1, Tpk1, Tpm1, Tpm3, Tpmt, Tpp1, Tpp2, Tpr, Tpra1,
Tprkb, Tprn, Tpst2, Tpt1, Tpx2, Tra2b, Trabd, Trac, Tradd, Traf1, Traf2, Traf3, Traf3ip3, Traf5, Traf7, Trafd1, Traip, Traj21, Traj22, Traj3, Traj4, Traj40, Trak2, Tram1, Trap1,
Trappc1, Trappc10, Trappc13, Trappc14, Trappc2b, Trappc2l, Trappc4, Trappc5, Trappc6a, Trappc6b, Trappc8, Trappc9, Trav13-5, Trav14d-3-dv8, Trav16, Trav16n, Trav17, Trav19, Trav4-4-dv10, Trbv1, Trbv12-2, Trbv14, Trbv2, Trbv3, Trem1,
Trex1, Trf, Trgj2, Trgv6, Triap1, Trim11, Trim12c, Trim13, Trim14, Trim16, Trim21, Trim23, Trim24, Trim26, Trim27, Trim28, Trim30a, Trim30b, Trim30d, Trim34a, Trim35, Trim37, Trim41, Trim44, Trim45,
Trim56, Trim69, Trim7, Trio, Triobp, Trip10, Trip11, Trip12, Trip13, Trip4, Trir, Trit1, Trmt10b, Trmt10c, Trmt112, Trmt13, Trmt1l, Trmt2a, Trmt5, Trmt6, Trmt61a, Trmu, Troap, Trp53, Trp53bp2,
Trp53inp2, Trp53rkb, Trpc4ap, Trpm2, Trpm7, Trpm8, Trpt1, Trpv1, Trpv2, Trpv3, Trrap, Trub1, Trub2, Tsacc, Tsc1, Tsc2, Tsc22d1, Tsc22d2, Tsc22d3, Tsc22d4, Tsen2, Tsen34, Tsen54, Tsfm, Tsg101,
Tsga10, Tshb, Tshr, Tshz1, Tsnaxip1, Tspan31, Tspan32, Tspan4, Tspan9, Tspyl1, Tspyl2, Tsr1, Tsr2, Tssc4, Tssk6, Tst, Ttbk2, Ttc1, Ttc13, Ttc14, Ttc16, Ttc17, Ttc21b, Ttc24, Ttc27,
Ttc29, Ttc3, Ttc32, Ttc33, Ttc39a, Ttc39c, Ttc39d, Ttc4, Ttc41, Ttc5, Ttc7, Ttc9c, Ttf2, Tti1, Tti2, Ttk, Ttll1, Ttll11, Ttll13, Ttll5, Ttll7, Ttpal, Tuba1a, Tuba1c, Tubb4b,
Tubb5, Tubg1, Tubgcp2, Tubgcp5, Tubgcp6, Tufm, Tulp3, Tusc1, Tusc2, Tut1, Tut4, Tut7, Tvp23b, Twnk, Txlna, Txlnb, Txlng, Txn1, Txn2, Txndc11, Txndc16, Txndc9, Txnip, Txnl1, Txnl4a,
Txnl4b, Tyro3, Tyrobp, Tysnd1, Tyw1, Tyw2, Tyw5, U2af1l4, U2af2, U2surp, Uap1, Uba1, Uba5, Uba52, Uba7, Ubac1, Ubald1, Ubald2, Ubap2, Ubash3a, Ubash3b, Ubb, Ubc, Ube2b, Ube2d2a,
Ube2e3, Ube2f, Ube2g1, Ube2g2, Ube2i, Ube2j2, Ube2k, Ube2m, Ube2n, Ube2q1, Ube2r2, Ube2s, Ube2t, Ube2v2, Ube2w, Ube3a, Ube3c, Ube4a, Ubfd1, Ubiad1, Ubl3, Ubl4a, Ubl5, Ublcp1, Ubn2,
Ubp1, Ubqln4, Ubr1, Ubr2, Ubr4, Ubtd1, Ubxn11, Ubxn2a, Ubxn4, Ubxn6, Ubxn7, Uck1, Ufd1, Ufl1, Ufm1, Ufsp2, Uggt1, Uggt2, Ugt1a6a, Ugt1a6b, Uhmk1, Uhrf1, Ulbp1, Ulk1, Ulk2,
Ulk4, Umad1, Umps, Unc119, Unc13a, Unc13b, Unc13d, Unc45a, Unc50, Unc93b1, Unk, Unkl, Upf1, Upf2, Upf3b, Upp1, Uqcc2, Uqcc4, Uqcc5, Uqcc6, Uqcr10, Uqcr11, Uqcrc1, Uqcrc2, Uqcrh,
Uqcrq, Urb1, Urb2, Urgcp, Urm1, Uros, Use1, Usf1, Usf2, Usf3, Ushbp1, Uso1, Usp1, Usp12, Usp14, Usp18, Usp19, Usp2, Usp20, Usp22, Usp28, Usp3, Usp30, Usp31, Usp32,
Usp36, Usp37, Usp38, Usp39, Usp40, Usp42, Usp48, Usp49, Usp5, Usp53, Usp54, Usp8, Uspl1, Utp11, Utp14b, Utp15, Utp25, Utp3, Utp6, Uvrag, Uvssa, Uxs1, Uxt, Vamp1, Vamp2,
Vamp3, Vamp4, Vamp8, Vars1, Vars2, Vasp, Vat1l, Vav2, Vav3, Vbp1, Vcan, Vcl, Vcp, Vcpip1, Vdac2, Vegfa, Vezf1, Vezt, Vgf, Vgll4, Vil1, Vim, Vipas39, Virma, Vkorc1,
Vkorc1l1, Vma12, Vma22, Vmac, Vmn1r4, Vmn1r86, Vmp1, Vps11, Vps13a, Vps13b, Vps25, Vps26a, Vps26b, Vps26c, Vps28, Vps29, Vps33a, Vps33b, Vps45, Vps4b, Vps50, Vps51, Vps52, Vps53, Vps54,
Vps72, Vps9d1, Vrk1, Vrk3, Vsir, Vta1, Vti1a, Vti1b, Vwa3b, Vwa5a, Wac, Wap, Wapl, Wars1, Was, Wasf1, Wasf2, Washc1, Washc2, Washc3, Washc4, Washc5, Wbp1, Wbp11, Wbp1l,
Wbp2, Wdcp, Wdfy1, Wdfy2, Wdfy3, Wdfy4, Wdpcp, Wdr11, Wdr12, Wdr13, Wdr18, Wdr19, Wdr24, Wdr25, Wdr26, Wdr33, Wdr36, Wdr37, Wdr38, Wdr4, Wdr41, Wdr43, Wdr44, Wdr45, Wdr46,
Wdr48, Wdr5, Wdr53, Wdr55, Wdr59, Wdr5b, Wdr62, Wdr70, Wdr73, Wdr74, Wdr75, Wdr76, Wdr77, Wdr81, Wdr83, Wdr83os, Wdr90, Wdr93, Wdtc1, Wee1, Wee2, Wfdc12, Wfdc17, Whamm, Whr1,
Wipf1, Wipi1, Wipi2, Wnk1, Wnt11, Wnt9b, Wrap53, Wrnip1, Wsb1, Wtap, Wwp1, Xab2, Xaf1, Xbp1, Xk, Xkr8, Xlr3b, Xpa, Xpnpep2, Xpnpep3, Xpo1, Xpo5, Xpo6, Xpo7, Xrcc3,
Xrcc4, Xrcc5, Xrcc6, Xrn1, Xrn2, Xrra1, Xtbd1, Xxylt1, Xylb, Yaf2, Yars1, Yars2, Ybx1, Yif1a, Yif1b, Yipf2, Yipf4, Yipf5, Yjefn3, Yju2, Yju2b, Ykt6, Ylpm1, Yme1l1, Yod1,
Ypel3, Ypel5, Ythdf2, Ywhae, Ywhaq, Ywhaz, Yy1, Zan, Zap70, Zbed3, Zbed4, Zbed6, Zbp1, Zbtb10, Zbtb11, Zbtb18, Zbtb20, Zbtb21, Zbtb22, Zbtb24, Zbtb25, Zbtb3, Zbtb39, Zbtb40, Zbtb41,
Zbtb43, Zbtb44, Zbtb45, Zbtb48, Zbtb49, Zbtb5, Zbtb7a, Zbtb7b, Zc3h10, Zc3h11a, Zc3h13, Zc3h14, Zc3h15, Zc3h18, Zc3h3, Zc3h4, Zc3h6, Zc3h7a, Zc3hav1, Zc3hc1, Zc4h2, Zcchc2, Zcchc4, Zcchc7, Zcchc8,
Zcchc9, Zcrb1, Zcwpw1, Zdhhc12, Zdhhc13, Zdhhc14, Zdhhc15, Zdhhc16, Zdhhc24, Zdhhc4, Zdhhc5, Zdhhc6, Zdhhc7, Zeb1, Zeb2, Zer1, Zfand2a, Zfand2b, Zfand6, Zfc3h1, Zfp1, Zfp1006, Zfp110, Zfp113, Zfp119b,
Zfp12, Zfp120, Zfp128, Zfp14, Zfp141, Zfp143, Zfp146, Zfp148, Zfp157, Zfp160, Zfp169, Zfp174, Zfp180, Zfp184, Zfp207, Zfp212, Zfp213, Zfp219, Zfp235, Zfp239, Zfp24, Zfp248, Zfp26, Zfp260, Zfp263,
Zfp266, Zfp27, Zfp277, Zfp28, Zfp280c, Zfp292, Zfp322a, Zfp335, Zfp341, Zfp346, Zfp35, Zfp367, Zfp36l2, Zfp383, Zfp384, Zfp385c, Zfp386, Zfp39, Zfp395, Zfp397, Zfp398, Zfp40, Zfp407, Zfp408, Zfp41,
Zfp414, Zfp418, Zfp420, Zfp429, Zfp438, Zfp444, Zfp446, Zfp455, Zfp456, Zfp457, Zfp458, Zfp472, Zfp473, Zfp493, Zfp51, Zfp512, Zfp513, Zfp516, Zfp518a, Zfp523, Zfp524, Zfp541, Zfp566, Zfp568, Zfp574,
Zfp595, Zfp597, Zfp599, Zfp60, Zfp606, Zfp607b, Zfp617, Zfp619, Zfp62, Zfp622, Zfp623, Zfp638, Zfp639, Zfp644, Zfp646, Zfp65, Zfp652, Zfp655, Zfp658, Zfp661, Zfp667, Zfp668, Zfp672, Zfp68, Zfp687,
Zfp689, Zfp691, Zfp692, Zfp696, Zfp7, Zfp703, Zfp704, Zfp707, Zfp708, Zfp710, Zfp712, Zfp715, Zfp719, Zfp729a, Zfp729b, Zfp74, Zfp740, Zfp746, Zfp747, Zfp747l1, Zfp748, Zfp750, Zfp759, Zfp763, Zfp764l1,
Zfp768, Zfp770, Zfp773, Zfp775, Zfp777, Zfp788, Zfp790, Zfp799, Zfp809, Zfp81, Zfp810, Zfp82, Zfp825, Zfp827, Zfp830, Zfp846, Zfp866, Zfp867, Zfp868, Zfp87, Zfp871, Zfp874a, Zfp874b, Zfp91, Zfp93,
Zfp933, Zfp938, Zfp94, Zfp940, Zfp941, Zfp942, Zfp945, Zfp947, Zfp949, Zfp950, Zfp954, Zfp956, Zfp959, Zfp961, Zfp963, Zfp975, Zfp984, Zfp994, Zfpl1, Zfr2, Zfyve1, Zfyve19, Zfyve21, Zfyve26, Zfyve27,
Zfyve28, Zgpat, Zgrf1, Zhx1, Zhx2, Zik1, Zkscan1, Zkscan14, Zkscan17, Zkscan5, Zkscan6, Zkscan8, Zmat1, Zmat2, Zmat5, Zmym1, Zmym2, Zmym6, Zmynd11, Zmynd12, Zmynd8, Zng1, Znhit1, Znhit2, Znhit6,
Znrd2, Znrf1, Zp1, Zpbp, Zpr1, Zranb2, Zranb3, Zrsr2, Zrsr2-ps1, Zscan12, Zscan2, Zscan20, Zscan21, Zscan22, Zscan25, Zscan26, Zswim1, Zswim3, Zswim4, Zswim6, Zswim8, Zup1, Zw10, Zwilch, Zwint,
Zxdc, Zyx, Zzef1, Zzz3
